BIOCARTA_CARM1_PATHWAY
Mus musculus, MSigDB 2026.2.Mm, BioCarta pathways

Transcription Regulation by Methyltransferase of CARM1. Several forms of post-translational modification regulate protein activities. Recently, protein methylation by CARM1 (coactivator-associated arginine methyltransferase 1) has been observed to play a key role in transcriptional regulation. CARM1 associates with the p160 class of transcriptional coactivators involved in gene activation by steroid hormone family receptors. CARM1 also interacts with CBP/p300 transcriptional coactivators involved in gene activation by a large variety of transcription factors, including steroid hormone receptors and CEBP. One target of CARM1 is the core histones H3 and H4, which are also targets of the histone acetylase activity of CBP/p300 coactivators. Recruitment of CARM1 to the promoter region by binding to coactivators increases histone methylation and makes promoter regions more accessible for transcription. Another target of CARM1 methylation is a coactivator it interacts with, CBP. Methylation of CBP by CARM1 blocks CBP from acting as a coactivator for CREB and redirects the limited CBP pool in the cell to be available for steroid hormone receptors. Other forms of post-translational protein modification such as phosphorylation are reversible in nature, but as of yet a protein demethylase is not known.

Members (11):
Creb1 Prkacb Crebbp Prkar2b Rara Carm1 Prkar1a Rxra Ep300 Prkar1b Prkar2a
